increased circulating ornithine level
Mus musculus, Mouse Genome Informatics, Mammalian Phenotype annotations of single-gene genotypes

increase in the amount per unit of blood of ornithine, an amino acid only rarely found in proteins, but which is important in living organisms as an intermediate in the reactions of the urea cycle and in arginine biosynthesis

Identifier: MP:0030650
Synonyms: hyperornithinaemia; hyperornithinemia; ornithinaemia; ornithinemia
Parent terms: is a increased circulating amino acid level; is a increased ornithine level; is a abnormal circulating ornithine level

Genes whose perturbation gives this phenotype (2):
- Bcs1l (BCS1 homolog, ubiquinol-cytochrome c reductase complex chaperone): Bcs1l<tm1.1Levp>/Bcs1l<tm1.1Levp> PMID:28424480
- Oat (ornithine aminotransferase): Oat<tm1Dva>/Oat<tm1Dva> PMID:7550347; Oat<rhg>/Oat<rhg> PMID:25264521; Oat<rhg>/Oat<tm1Dva> PMID:25264521
